Organism: Danio rerio
Source: Alliance of Genome Resources disease annotations
Evidence codes: IEA electronic annotation

Associated genes (1):
- col4a5 (collagen type IV alpha 5 chain): implicated via orthology, IEA based on COL4A5 (Hsa), Col4a5 (Mmu)

Disease: X-linked Alport syndrome
An Alport syndrome that has material basis in mutation in the gene encoding the alpha-5 chain of basement membrane collagen type IV (COL4A5).
Identifier: DOID:0110034
Synonyms: ALPORT SYNDROME 1; ALPORT SYNDROME 1, X-LINKED RECESSIVE; ATS; ATS1; COL4A5-RELATED CONDITION; COL4A5-RELATED DISORDERS
Parent terms: is a X-linked dominant disease; is a Alport syndrome; is a Deafness
